Organism: Macaca mulatta
Source: Gene Ontology annotations
Aspect: biological process
Evidence codes: IEA electronic annotation

Genes annotated directly (1):
- PDGFB (platelet derived growth factor subunit B): involved in, IEA

GO term: positive regulation of vascular associated smooth muscle cell dedifferentiation
Any process that activates or increases the frequency, rate or extent of vascular smooth muscle cell dedifferentiation.
Identifier: GO:1905176
Synonyms: positive regulation of vascular smooth muscle cell dedifferentiation; up regulation of vascular smooth muscle cell dedifferentiation; up-regulation of vascular smooth muscle cell dedifferentiation; upregulation of vascular smooth muscle cell dedifferentiation
Parent terms: is a positive regulation of cellular process; is a positive regulation of developmental process; is a regulation of vascular associated smooth muscle cell dedifferentiation
Regulates: positively regulates vascular associated smooth muscle cell dedifferentiation
